Human Exc L2 LINC00507 ATP7B
Homo sapiens, Enrichr library Allen Brain Atlas 10x scRNA 2021

Set type: marker genes of a cell type
Resource: https://portal.brain-map.org/

Up-regulated or higher (64):
CAMKK1, ZDHHC15, PNCK, PKIG, MYO9B, HHAT, ABHD6, ZMIZ1, HOOK1, ZNF204P, CCDC144A, NPHP4, WDFY2, FAM117B, DOC2A, LOC101929425, CNRIP1, STK24, RPS6KA5, RPN2, USP53, PXYLP1, SEMA4F, KCNG3, NUMBL,
AHRR, RASAL1, NBPF11, RRAGD, NSL1, ATP7B, NAF1, RAB40C, ZDHHC2, SNTB2, MOXD1, COL23A1, EPHB1, FIG4, GSE1, MAPK6, STX6, ITGB8, RILPL1, SP4, LOC101930091, ZNF395, TTC8, MIA2, TPT1-AS1,
CA11, MALT1, WWC1, ACVR1C, MLLT1, LOC284395, TLE1, RNF217, CFLAR, DISP3, PITPNM2, LOC105373714, DNMT3A, USP32P1

Down-regulated or lower (30):
- ADARB2 (adenosine deaminase RNA specific B2 (inactive))
- BACH2 (BACH transcriptional regulator 2)
- CDH8 (cadherin 8)
- CLU (clusterin)
- DIP2A (DIP2 acetate--CoA ligase A)
- ELAVL2 (ELAV like RNA binding protein 2)
- FMN1 (formin 1)
- HS3ST5 (heparan sulfate-glucosamine 3-sulfotransferase 5)
- INPP5F (inositol polyphosphate-5-phosphatase F)
- KCNH7 (potassium voltage-gated channel subfamily H member 7)
- KCNQ1OT1 (KCNQ1 opposite strand/antisense transcript 1)
- LOC105373893 (uncharacterized LOC105373893)
- LOC105376407
- MTSS1 (MTSS I-BAR domain containing 1)
- NCALD (neurocalcin delta)
- NPAS3 (neuronal PAS domain protein 3)
- PART1 (prostate androgen-regulated transcript 1)
- PDE3B (phosphodiesterase 3B)
- PEX5L (peroxisomal biogenesis factor 5 like)
- PITPNC1 (phosphatidylinositol transfer protein cytoplasmic 1)
- RAB3C (RAB3C, member RAS oncogene family)
- SAMD4A (sterile alpha motif domain containing 4A)
- SCD5 (stearoyl-CoA desaturase 5)
- SLC24A3 (solute carrier family 24 member 3)
- SNTG1 (syntrophin gamma 1)
- SPOCK2 (SPARC (osteonectin), cwcv and kazal like domains proteoglycan 2)
- TRMT9B (tRNA methyltransferase 9B (putative))
- VWC2 (von Willebrand factor C domain containing 2)
- ZNF385D (zinc finger protein 385D)
- ZNF704 (zinc finger protein 704)
